Organism: Homo sapiens
Source: MSigDB 2026.2.Hs, GO biological process

Members (37):
PRKACA, PAEP, CATSPER1, CATSPERD, CATSPERQ, CATSPERT, CATSPERB, CATSPERH, CATSPERE, ROPN1B, ELSPBP1, TCP11X1, IQCF1, TCP11, PCSK4, CCR6, SLC26A3, SEMG1, CATSPER3, BSPH1, SLC26A6, ABHD2, CABYR, CATSPERG, ADAM7,
TCP11X2, ZMYND12, DEFB1, TMPRSS12, CATSPERZ, CATSPER2, CFTR, ROPN1, SEMG2, CATSPER4, EFCAB9, ROPN1L

Set: GOBP_SPERM_CAPACITATION
sperm capacitation
Exact source: GO:0048240
